complement deficiency
Homo sapiens, Harmonizome dataset GWASdb SNP-Disease Associations

A primary immunodeficiency disease that is the result in a mutation of a gene encoding one of the thirty complement system proteins, produced predominantly in liver, which function to defend against infection and produce inflammation. (Human Disease Ontology, DOID_626)

Link: http://jjwanglab.org/gwasdb/gwasdb2/gwasdb2/go_trait/DOID:626
Set type: disease
Association: gene-disease associations by manual GWAS curation
Measurement: genetic association by data aggregation from genome-wide association and other genetic association studies

Genes (9):
- HSPA1L (heat shock protein family A (Hsp70) member 1 like)
- TAP2 (transporter 2, ATP binding cassette subfamily B member)
- NOTCH4 (notch receptor 4)
- BTNL2 (butyrophilin like 2)
- NCR3 (natural cytotoxicity triggering receptor 3)
- GTF2H4 (general transcription factor IIH subunit 4)
- TNXB (tenascin XB)
- CFH (complement factor H)
- C3 (complement C3)
